Organism: Homo sapiens
Source: Rat Genome Database disease ontology annotations
Evidence codes: IAGP association of genotype and phenotype

Genes annotated directly (1):
- CNNM2 (cyclin and CBS domain divalent metal cation transport mediator 2): IAGP from ClinVar; IAGP from OMIM; IAGP from ClinVar PMID:24699222; 2 more

Disease: HYPOMAGNESEMIA, SEIZURES, AND INTELLECTUAL DISABILITY 1
A disorder characterized by onset of seizures associated with low serum magnesium in the first year of life. Affected individuals show variable degrees of delayed psychomotor development. (OMIM)
Identifier: DOID:9005063
Synonyms: HOMGSMR1; Hypomagnesemia, Seizures, and Mental Retardation 1
Parent terms: is a HYPOMAGNESEMIA, SEIZURES, AND INTELLECTUAL DISABILITY
